Organism: Homo sapiens
Source: Enrichr library BioPlanet 2019
Set type: genes taking part in a curated pathway
Resource: https://tripod.nih.gov/bioplanet/

Genes (16):
MAP2 PRKAG1 PRKACB RHOA CDK1 PKN1 PPP2R5D PPP1CA PRKCE PRKAR2A PRKACG PPP2CA PCNT NUP85 PRKAR2B AKAP9

Gene list: Protein kinase A (PKA) at the centrosome
